Gene set: GOBP_SYMBIONT_ENTRY_INTO_HOST
Species: Homo sapiens
Database: MSigDB 2026.2.Hs, GO biological process
Description: symbiont entry into host
Exact source: GO:0044409

Members (86):
- KRT6A (keratin 6A)
- CAV1 (caveolin 1)
- ITCH (itchy E3 ubiquitin protein ligase)
- TPCN2 (two pore segment channel 2)
- ZNF639 (zinc finger protein 639)
- SLAMF1 (signaling lymphocytic activation molecule family member 1)
- LRP1 (LDL receptor related protein 1)
- GPR15 (G protein-coupled receptor 15)
- CAV2 (caveolin 2)
- AGTR1 (angiotensin II receptor type 1)
- NRP1 (neuropilin 1)
- SRC (SRC proto-oncogene, non-receptor tyrosine kinase)
- AVPR1B (arginine vasopressin receptor 1B)
- SIVA1 (SIVA1 apoptosis inducing factor)
- PIKFYVE (phosphoinositide kinase, FYVE-type zinc finger containing)
- DPP4 (dipeptidyl peptidase 4)
- ITGAV (integrin subunit alpha V)
- XPR1 (xenotropic and polytropic retrovirus receptor 1)
- NECTIN3 (nectin cell adhesion molecule 3)
- NECTIN4 (nectin cell adhesion molecule 4)
- WWP2 (WW domain containing E3 ubiquitin protein ligase 2)
- FUCA2 (alpha-L-fucosidase 2)
- HMGB1 (high mobility group box 1)
- CR2 (complement C3d receptor 2)
- CXCL8 (C-X-C motif chemokine ligand 8)
- SLC7A1 (solute carrier family 7 member 1)
- CLDN9 (claudin 9)
- NECTIN1 (nectin cell adhesion molecule 1)
- TMPRSS2 (transmembrane serine protease 2)
- SLC20A2 (solute carrier family 20 member 2)
- CD81 (CD81 molecule)
- CLEC5A (C-type lectin domain containing 5A)
- WWP1 (WW domain containing E3 ubiquitin protein ligase 1)
- CLDN1 (claudin 1)
- CLEC4G (C-type lectin domain family 4 member G)
- P4HB (prolyl 4-hydroxylase subunit beta)
- CTSB (cathepsin B)
- TRIM62 (tripartite motif containing 62)
- HYAL2 (hyaluronidase 2)
- ILF3 (interleukin enhancer binding factor 3)
- NECTIN2 (nectin cell adhesion molecule 2)
- LRP4 (LDL receptor related protein 4)
- ITGB3 (integrin subunit beta 3)
- MYH10 (myosin heavy chain 10)
- PVR (PVR cell adhesion molecule)
- CBL (Cbl proto-oncogene)
- EXOC2 (exocyst complex component 2)
- NPC1 (NPC intracellular cholesterol transporter 1)
- CXCR4 (C-X-C motif chemokine receptor 4)
- PLSCR1 (phospholipid scramblase 1)
- TMPRSS4 (transmembrane serine protease 4)
- CH25H (cholesterol 25-hydroxylase)
- RNASEK (ribonuclease K)
- GAS6 (growth arrest specific 6)
- CTSL (cathepsin L)
- MYH9 (myosin heavy chain 9)
- TPCN1 (two pore segment channel 1)
- CLDN6 (claudin 6)
- FURIN (furin, paired basic amino acid cleaving enzyme)
- INSR (insulin receptor)
- ACP2 (acid phosphatase 2, lysosomal)
- HAVCR1 (hepatitis A virus cellular receptor 1)
- SIGLEC1 (sialic acid binding Ig like lectin 1)
- CD55 (CD55 molecule (Cromer blood group))
- VLDLR (very low density lipoprotein receptor)
- SLC3A2 (solute carrier family 3 member 2)
- SMPD1 (sphingomyelin phosphodiesterase 1)
- DAG1 (dystroglycan 1)
- BSG (basigin (Ok blood group))
- EXOC7 (exocyst complex component 7)
- JPT2 (Jupiter microtubule associated homolog 2)
- PHB1 (prohibitin 1)
- LGALS9 (galectin 9)
- CD4 (CD4 molecule)
- CCR5 (C-C motif chemokine receptor 5)
- LGALS1 (galectin 1)
- CD209 (CD209 molecule)
- ACE2 (angiotensin converting enzyme 2)
- TYRO3 (TYRO3 protein tyrosine kinase)
- VAMP8 (vesicle associated membrane protein 8)
- CLEC4M (C-type lectin domain family 4 member M)
- AVP (arginine vasopressin)
- GRK2 (G protein-coupled receptor kinase 2)
- AXL (AXL receptor tyrosine kinase)
- EPS15 (epidermal growth factor receptor pathway substrate 15)
- HS3ST5 (heparan sulfate-glucosamine 3-sulfotransferase 5)
